# larval multidendritic class IV neuron

Organism: Drosophila melanogaster
Source: Alliance of Genome Resources curated wild-type expression

Larval dendritic arborizing neuron with a highly complex branching pattern that completely fills large regions of the body wall with its arbors (Grueber et al., 2002). Each cell may have 800-900 terminal branches and more than 6 branch orders (Grueber et al., 2002). The three subtypes innervate different regions of the body wall (Grueber et al., 2002) and the nociceptive neuropil of the ventral nerve cord (Li et al., 2019). They are nociceptive neurons and some can respond to noxious mechanical and/or heat stimuli (Hwang et al., 2007; Robertson et al., 2013).

Genes expressed here (22):
- abd-A (abdominal A): (embryonic stage 16, immunohistochemistry) PMID:17437999
- Abd-B (Abdominal B): (embryonic stage 16, immunohistochemistry) PMID:17437999
- AdoR (Adenosine receptor): (third instar larval stage, in situ reporter) PMID:37028426
- futsch (futsch): (third instar larval stage, in situ reporter) PMID:19602393
- GABA-B-R1 (metabotropic GABA-B receptor subtype 1): (wandering third instar larval stage, in situ reporter) PMID:37845214
- GABA-B-R2 (metabotropic GABA-B receptor subtype 2): (wandering third instar larval stage, in situ reporter) PMID:37845214
- kn (knot): (third instar larval stage, immunohistochemistry) PMID:25184680; (embryonic stage 15, immunohistochemistry) PMID:18234173; 1 more
- ppk (pickpocket): (pharate adult stage P15(i), in situ reporter) PMID:19799768; (late third instar larval stage, in situ reporter) PMID:19778508; 48 more
- ppk26 (pickpocket 26): (third instar larval stage, in situ reporter) PMID:25457610; (third instar larval stage, immunohistochemistry) PMID:25457610; 3 more
- Ret (Ret oncogene): (third instar larval stage, immunohistochemistry) PMID:25764303
- robo1 (roundabout 1): (larval stage, immunohistochemistry) PMID:18817767
- Rtca (RNA 3'-terminal phosphate cyclase): (larval stage, in situ reporter) PMID:25961792; (larval stage, immunohistochemistry) PMID:25961792
- shep (alan shepard): (wandering third instar larval stage, immunohistochemistry) PMID:26271810
- SK (small conductance calcium-activated potassium channel): (third instar larval stage, in situ reporter) PMID:30231996
- sli (slit): (larval stage, immunohistochemistry) PMID:18817767
- subdued (subdued): (third instar larval stage, in situ reporter) PMID:25505177
- Ten-m (Tenascin major): (third instar larval stage, in situ reporter) PMID:24290980; (third instar larval stage, immunohistochemistry) PMID:24290980
- tor (torso): (third instar larval stage, RNA in situ) PMID:24009394; (third instar larval stage, in situ reporter) PMID:24009394
- Trim9 (Tripartite motif containing 9): (third instar larval stage, in situ reporter) PMID:21338947; (embryonic stage 15, immunohistochemistry) PMID:22084112; 2 more
- TrpA1 (Transient receptor potential cation channel A1): (third instar larval stage, in situ reporter) PMID:21931740; (third instar larval stage, in situ reporter) PMID:27705783; 2 more
- tutl (turtle): (third instar larval stage, immunohistochemistry) PMID:21811639; (third instar larval stage, immunohistochemistry) PMID:19783736
- Ubx (Ultrabithorax): (embryonic stage 16, immunohistochemistry) PMID:17437999

Further genes annotated to more specific terms (12):
ct sn brm mbl lola RluA-1 dar1 Mical Rh6 smid elav brat

Identifier: FBbt:00007275
Synonyms: larval C4da; larval class IV da; larval class IV dendritic arborising neuron; larval class IV dendritic arborizing neuron; larval MD IV neuron; larval multidendritic sensory neuron class IV
Parent terms: is a dendritic arborizing neuron; is a larval multidendritic neuron; is a nociceptive neuron
Child terms with annotated genes: larval dorsal multidendritic neuron ddaC (18); larval ventral multidendritic neuron vdaB (4); abdominal anterior ventral multidendritic neuron vdaa (10)
